# trypsinogen activation

Organism: Bos taurus
Source: Gene Ontology annotations
Aspect: biological process
Evidence codes: TAS traceable author statement

The proteolytic processing of trypsinogen to the active form, trypsin.

Genes annotated directly (1):
- TMPRSS15 (transmembrane serine protease 15): involved in, TAS PMID:6358222

Identifier: GO:0032023
Synonyms: cleavage of trypsinogen to trypsin
Parent terms: is a zymogen activation
